# carbon dioxide transmembrane transporter activity

Organism: Xenopus tropicalis
Source: Gene Ontology annotations
Aspect: molecular function
Evidence codes: IBA biological aspect of ancestor

Enables the transfer of carbon dioxide (CO2) from one side of a membrane to the other.

Genes annotated directly (1):
- aqp1 (aquaporin 1 (Colton blood group)): enables, IBA

Identifier: GO:0035379
Parent terms: is a transmembrane transporter activity
